Organism: Mus musculus
Source: Alliance of Genome Resources disease annotations
Evidence codes: IEA electronic annotation

Associated genes (1):
- Kdm1a (lysine (K)-specific demethylase 1A): implicated via orthology, IEA based on KDM1A (Hsa)

Further genes annotated to more specific terms (2):
Armc5, Gnas

Disease: ACTH-independent macronodular adrenal hyperplasia
A primary hyperaldosteronism characterized by multiple bilateral adrenocortical nodules that cause a striking enlargement of the adrenal gland and production of an excess of cortisol.
Identifier: DOID:0111622
Synonyms: Cushing syndrome due to macronodular adrenal hyperplasia; massive macronodular adrenocortical disease; MMAD
Parent terms: is a primary hyperaldosteronism
Child terms with annotated genes: ACTH-independent macronodular adrenal hyperplasia 1 (1); ACTH-independent macronodular adrenal hyperplasia 2 (1)
